Organism: Homo sapiens
Source: Harmonizome dataset Pathway Commons Protein-Protein Interactions
Set type: interacting protein
Association: protein-protein associations from low-throughput or high-throughput protein-protein interaction data
Measurement: association by data aggregation

Genes (123):
KMT2A SATB1 GTF2I MED31 SOX2 ASAP1 MED9 CBX6 MED20 CBX2 HIPK2 PCGF2 ISG15 RUVBL2 H3-3A CHD7 UBA52 MAPK14 RING1 ZEB2 MED4 STAMBPL1 YY1 PARP12 DCAF6
EED MYCBP2 HIF1A ERCC6 MED21 RNASEL ZBTB35 RB1 ZNF546 RNF2 PHC2 SUV39H1 H4C6 YWHAG MED16 USP7 CBX7 ARNT MAPK11 MED6 SAXO6 PCGF6 SMG1 YAF2 TRANK1
CTBP1 CBS HNRNPK DNMT3A MED30 H2AC4 YWHAH USP11 MED23 HECTD1 H3C2 SUMO2 MKI67 HECW2 LNX2 MED14 KDM5B H2BC3 YWHAB MGA CENPE BMI1 NPM1 RYBP CSNK2A2
ANKRD26 ZKSCAN7 MED24 UBE2I RNF213 SLC25A5 PARP1 WDHD1 SCMH1 MOV10 KDM3A SKIL YWHAQ UBC KHDRBS2 CSNK2B CENPF H3C15 KDM4C YWHAZ FHL1 SUMO1 CSNK2A1 CCDC158 MAPKAPK3
UBD YWHAE PSME3 H1-1 RNF17 DIS3L2 HSPA1B MED17 NEDD8 SMC3 H3-4 CTBP2 DFFB PHC1 FER MBD1 CBX8 SNCA PCGF3 PHC3 SMARCA5 SFN SMAD1

Set: CBX4
chromobox homolog 4.  (NCBI Entrez Gene Database, 8535)
Link: http://www.ncbi.nlm.nih.gov/gene/8535
